# organelle membrane fusion (GO:0090174)

Organism: Homo sapiens
Source: miEAA, GO Annotations indirect mature

microRNAs (48):
- hsa-let-7a-5p
- hsa-let-7b-5p
- hsa-let-7c-5p
- hsa-let-7d-5p
- hsa-let-7e-5p
- hsa-let-7f-5p
- hsa-let-7g-5p
- hsa-let-7i-5p
- hsa-miR-125b-2-3p
- hsa-miR-1273h-5p
- hsa-miR-202-3p
- hsa-miR-3065-3p
- hsa-miR-30b-3p
- hsa-miR-30c-1-3p
- hsa-miR-30c-2-3p
- hsa-miR-3120-3p
- hsa-miR-3145-5p
- hsa-miR-3189-3p
- hsa-miR-335-5p
- hsa-miR-342-3p
- hsa-miR-3689a-3p
- hsa-miR-3689b-3p
- hsa-miR-3689c
- hsa-miR-375-3p
- hsa-miR-3927-3p
- hsa-miR-4457
- hsa-miR-4458
- hsa-miR-4500
- hsa-miR-4650-3p
- hsa-miR-5007-5p
- hsa-miR-508-5p
- hsa-miR-513b-5p
- hsa-miR-5192
- hsa-miR-519a-3p
- hsa-miR-519b-3p
- hsa-miR-519c-3p
- hsa-miR-6731-5p
- hsa-miR-6779-5p
- hsa-miR-6780a-5p
- hsa-miR-6788-5p
- hsa-miR-6813-3p
- hsa-miR-6814-5p
- hsa-miR-6831-5p
- hsa-miR-6878-5p
- hsa-miR-8085
- hsa-miR-887-5p
- hsa-miR-92a-3p
- hsa-miR-98-5p
